# KLF4-18555785-MESC-mouse

Organism: Mus musculus (genes given as human orthologs)
Source: Harmonizome dataset ChEA Transcription Factor Binding Site Profiles
Set type: transcription factor binding site profile
Association: gene-transcription factor binding site profile associations from low-throughput or high-throughput transcription factor functional studies
Measurement: association by data aggregation

Genes (2376):
A4GALT, AACS, AAGAB, ABCA3, ABCC4, ABCD1, ABCF3, ABCG4, ABHD2, ABI1, ABI2, ABL1, ABL2, ABLIM3, ABT1, ABTB1, ACAA2, ACADL, ACADM, ACADS, ACAP3, ACBD3, ACBD4, ACKR3, ACLY,
ACO1, ACO2, ACOT8, ACOT9, ACP2, ACP3, ACP5, ACSS2, ACTN1, ACTN3, ACTN4, ACTR2, ACTR3, ACVR1B, ACYP1, ADAM17, ADCY3, ADCY7, ADD1, ADGRE5, ADGRG5, ADGRL1, ADH5, ADI1, ADIPOR1,
ADIPOR2, ADISSP, ADM, ADM2, ADRB2, ADRM1, ADSL, ADSS2, ADTRP, AEN, AFF4, AFG1L, AFG2A, AFG3L1P, AFMID, AGAP3, AGFG1, AGK, AGO2, AGO3, AGPAT2, AGPAT4, AGPAT5, AHCTF1, AHCYL1,
AHDC1, AHI1, AHRR, AIP, AKAP1, AKAP12, AKAP19, AKAP8, AKIP1, AKIRIN2, AKT1S1, ALDH16A1, ALDH6A1, ALDH7A1, ALG14, ALG6, ALKBH5, ALKBH7, ALOX12, ALS2CL, ALYREF, AMDHD2, AMER3, AMIGO2, AMOTL2,
ANAPC2, ANAPC7, ANGEL1, ANGPTL2, ANKMY1, ANKRA2, ANKRD10, ANKRD17, ANKRD28, ANKRD33B, ANKRD37, ANKRD42, ANKRD6, ANKRD9, ANKS1A, ANLN, ANO1, ANP32B, ANXA11, ANXA2, ANXA5, ANXA7, ANXA8, AP1G1, AP1G2,
AP2A1, AP2M1, AP2S1, AP3D1, AP5B1, AP5Z1, APAF1, APBA1, APBA2, APH1A, ARF1, ARF4, ARHGAP12, ARHGAP28, ARHGAP33, ARHGEF17, ARHGEF18, ARHGEF2, ARID1A, ARID3A, ARIH1, ARL15, ARL2, ARL2BP, ARL4A,
ARL5B, ARL6, ARL8A, ARL8B, ARMC7, ARPC4, ARPC5L, ARRDC1, ARSI, ARV1, ARVCF, ASAP3, ASB1, ASNS, ASS1, ASTE1, ASXL2, ATAD2, ATAD3A, ATF3, ATG4B, ATG4D, ATIC, ATL2, ATL3,
ATP10A, ATP10D, ATP12A, ATP13A1, ATP1B3, ATP23, ATP2A3, ATP5F1D, ATP5F1E, ATP6V1B2, ATP8B3, ATRAID, ATXN2, ATXN2L, AVPI1, AZI2, AZIN1, B3GALNT2, B3GALT4, B3GAT3, B3GNT2, B3GNT5, B3GNT7, B3GNT8, B4GALT5,
B4GALT7, BACE2, BAD, BAG1, BAG4, BAIAP2, BAIAP2L1, BANP, BAP1, BARD1, BARX2, BAZ1B, BBLN, BBS9, BCAP31, BCAT2, BCCIP, BCKDHA, BCL10, BCL2L12, BCL7B, BCL7C, BCR, BCS1L, BHLHA15,
BIRC5, BLVRB, BMAL1, BMP8A, BMP8B, BMPER, BMPR1A, BNIP3, BOLA3, BORA, BORCS6, BPTF, BRAT1, BRD1, BRD9, BRDT, BRME1, BRPF1, BRPF3, BRWD1, BSDC1, BSPRY, BTBD7, BTBD9, BTF3,
BUD13, BYSL, C10orf88, C12orf57, C14orf39, C16orf54, C19orf25, C19orf47, C19orf67, C1QBP, C2CD2L, C2CD3, C2CD5, C3orf62, C5orf34, C6orf62, C6orf89, C8orf33, C8orf76, C9orf78, CA13, CA2, CAB39, CABIN1, CACNA1H,
CACTIN, CADM4, CALCOCO1, CALM1, CALM3, CALR, CALU, CAMK1D, CAMK2D, CAMTA1, CANX, CAPN1, CAPRIN2, CAPZA2, CARM1, CASP9, CAST, CASTOR1, CAVIN3, CBFB, CBL, CBLC, CBLL1, CBLN1, CBLN3,
CBR3, CBX1, CBX7, CC2D1A, CC2D1B, CCDC28A, CCDC47, CCDC61, CCDC68, CCDC83, CCDC88A, CCDC92, CCHCR1, CCM2, CCN3, CCNE1, CCNF, CCNI, CCNL1, CCNL2, CCNO, CCR9, CCS, CCT3, CCT4,
CCT6A, CCT7, CD109, CD164, CD47, CD68, CDC16, CDC27, CDC34, CDC42, CDC42BPB, CDC42SE1, CDC42SE2, CDCA4, CDH3, CDH5, CDHR1, CDIN1, CDIP1, CDK1, CDK2, CDK4, CDK5, CDK5RAP1, CDKL1,
CDKL3, CDKN1A, CDKN1C, CDKN2AIP, CDPF1, CDR2, CEBPG, CELF1, CELSR1, CENATAC, CENPA, CENPF, CENPQ, CENPU, CEP126, CEP57L1, CEP78, CEP95, CERS1, CERS2, CERS4, CERS5, CFAP20DC, CFAP263, CFAP410,
CFAP68, CFL1, CGGBP1, CHCHD4, CHCHD7, CHD9, CHLSN, CHMP1B, CHMP2A, CHMP5, CHMP7, CHP1, CHST11, CHST12, CHST8, CHSY1, CHURC1, CIAO1, CIAO2A, CIAO2B, CIART, CIB1, CINP, CIPC, CIT,
CITED2, CKAP4, CKS2, CLASRP, CLCN2, CLCN3, CLCN6, CLDN3, CLDN4, CLIP2, CLK4, CLPB, CLPTM1, CLTB, CLTC, CMC1, CMSS1, CMTM6, CMTM7, CNBP, CNEP1R1, CNIH3, CNN3, CNNM3, CNOT10,
CNOT2, CNOT7, CNOT8, CNP, CNPPD1, COG1, COG8, COL5A1, COL6A2, COMMD2, COMT, COMTD1, COPG2, COPS6, COPS7B, COQ9, CORO1C, CORO7, COX14, COX17, COX19, COX20, COX5A, COX7A1, CPEB2,
CPNE4, CPPED1, CPSF3, CPSF4L, CPSF6, CPT1B, CPT1C, CRABP1, CRB3, CRBN, CREB3, CREBRF, CRHR1, CRIP2, CRIPTO, CRLF3, CRTC1, CRY2, CRYBA4, CRYZL1, CSK, CSNK1A1, CSNK1G1, CSNK1G2, CSNK2A1,
CSNK2A2, CSRP1, CST3, CSTB, CTCF, CTDP1, CTDSPL2, CTH, CTNNA1, CTNNAL1, CTNNB1, CTPS1, CTR9, CUL3, CX3CL1, CXXC1, CYB561A3, CYB5A, CYB5B, CYB5R1, CYFIP1, CYP1B1, CYP27A1, CYP2S1, CYP39A1,
CYP4F22, CYP4F3, D2HGDH, DAP, DAP3, DAPK2, DARS1, DAZAP1, DAZAP2, DBF4, DBNL, DCAF12, DCAF17, DCLK1, DCLK2, DCLRE1A, DCPS, DCTN4, DCUN1D2, DDAH2, DDI2, DDIAS, DDIT4L, DDOST, DDX11,
DDX31, DDX41, DDX42, DDX5, DDX54, DDX55, DEAF1, DENND2C, DEPDC7, DESI1, DGAT1, DGKZ, DGUOK, DHRS13, DHX32, DHX33, DIABLO, DIMT1, DIS3L2, DKKL1, DLGAP4, DLL4, DMAC2L, DMC1, DMRT1,
DMWD, DNAAF5, DNAI1, DNAJA2, DNAJB1, DNAJC1, DNAJC22, DNAJC6, DNALI1, DNER, DOK4, DONSON, DORIP1, DPP7, DPY19L4, DPYSL2, DR1, DRAM1, DRAM2, DRC5, DRG1, DSCC1, DSN1, DST, DSTN,
DSTYK, DTD1, DTL, DTX4, DUSP10, DUSP7, DUT, DVL2, DYNC1H1, DYNC1I2, DYNLT4, DYRK3, E2F1, E2F5, E2F7, E2F8, EAPP, EARS2, EBNA1BP2, ECD, ECH1, ECHS1, EDRF1, EEA1, EEF1A1,
EEF1B2, EEF2K, EEFSEC, EFHD2, EFNA3, EFNB2, EFNB3, EHD1, EIF2AK2, EIF2B5, EIF2S1, EIF3E, EIF3I, EIF4A1, EIF4A2, EIF4B, EIF4E2, EIF4ENIF1, EIF4H, EIF5, ELF1, ELMO3, ELMOD2, ELMOD3, ELP1,
ELP2, EMC10, ENO1, ENTPD7, ENTR1, ENTREP3, EOGT, EPB41L1, EPB41L5, EPHB4, EPN1, EPS15, EPS15L1, ERBB2, ERBIN, ERCC6L, ERGIC3, ERI2, ERLIN1, ERP29, ESD, ESF1, ESRRA, ESYT2, ESYT3,
ETF1, ETFA, ETHE1, ETNK2, ETV3, EVPL, EXO5, EXOSC5, EXOSC7, EYA3, EZR, F2RL1, FAAP100, FABP3, FADS1, FAF1, FAF2, FAM111A, FAM114A1, FAM13B, FAM168A, FAM174C, FAM20B, FAM229B, FAM89A,
FAM8A1, FANCG, FANK1, FAR1, FARP1, FASTK, FASTKD4, FBXL14, FBXL18, FBXL3, FBXL6, FBXL8, FBXO15, FBXO2, FBXO21, FBXO30, FBXO31, FBXO36, FBXO38, FBXO39, FBXO44, FBXO45, FBXO48, FBXO5, FBXO6,
FBXW8, FCHO1, FCHO2, FCHSD2, FDFT1, FDPS, FERRY3, FGF3, FGFR3, FGFR4, FHDC1, FKBP1A, FKBP3, FKBP4, FKBP9, FLII, FLVCR1, FMC1, FNBP1, FNBP1L, FOXA3, FOXD2, FOXD3, FOXH1, FOXK1,
FOXM1, FOXN2, FOXO3, FOXO6, FOXQ1, FPGS, FRAT2, FSAF1, FSCN1, FSD1L, FUBP3, FUS, FXR1, FXYD4, FYN, FYRD1, FYTTD1, FZD10, FZD2, G2E3, GABARAP, GABBR1, GABPB1, GALNS, GALNT1,
GAMT, GAN, GAR1, GART, GATAD2A, GATD1, GCNT1, GDA, GDI1, GDPD3, GDPGP1, GEN1, GET4, GFER, GFM2, GFOD1, GFOD2, GFRA2, GFUS, GGA3, GID8, GIGYF2, GINS3, GIPC1, GIT1,
GK5, GLE1, GLG1, GLI3, GLIPR2, GLIS1, GLIS2, GLOD4, GLP1R, GLRX3, GLRX5, GLS, GLT8D1, GLTP, GM2A, GNAO1, GNB1L, GNMT, GNPAT, GNPDA1, GNPTAB, GOLGA2, GOLIM4, GOT2, GPBP1L1,
GPC4, GPCPD1, GPD1L, GPR137, GPR155, GPR35, GPRC5A, GPS1, GPSM2, GPT2, GPX1, GPX4, GRK4, GRK6, GRN, GRPEL2, GRSF1, GSE1, GTF2A1, GTF2A1L, GTF2A2, GTF2F2, GTF2H1, GTF2H5, GTF3C4,
GTF3C5, GTF3C6, GTPBP2, GTPBP4, GTPBP6, GUCD1, GXYLT1, H3C11, HABP4, HACD1, HADHA, HAGH, HAUS1, HAUS2, HAUS8, HCFC1, HCK, HDDC3, HDGF, HDGFL2, HDLBP, HEATR3, HELB, HEMK1, HERC4,
HERPUD2, HES2, HEXB, HEXIM1, HEY2, HHIPL1, HIC2, HIGD1A, HINFP, HINT1, HINT3, HIPK1, HIPK2, HIPK3, HIRA, HIVEP3, HLF, HMCES, HMGB2, HMGCL, HMGCLL1, HNRNPC, HNRNPD, HNRNPH1, HNRNPH3,
HNRNPU, HOGA1, HOMER3, HOOK1, HOOK3, HOXA1, HOXC13, HPS3, HPS5, HS1BP3, HS3ST3A1, HS6ST1, HSD17B11, HSF5, HSP90AB1, HSPA12A, HSPA13, HSPA2, HSPB1, HSPD1, HSPE1, HTATSF1, HTT, HUNK, HVCN1,
HYCC1, ICA1, ICAM5, ICMT, ID3, IDI1, IER2, IFITM3, IFNLR1, IFRD1, IFRD2, IFT140, IFT25, IFT46, IFT54, IFT57, IGF1R, IGF2BP3, IGSF3, IGSF8, IGSF9, IKBIP, IL15, IL17RC, ILRUN,
IMMT, IMPA2, IMPDH2, INF2, ING1, ING2, INPPL1, INSR, INTS12, INTS15, IPMK, IPO13, IQGAP3, IRAK2, IRAK3, IRF1, IRF2BPL, IRF3, IRF6, IRF9, IRGQ, ISCA1, ISCU, ISOC1, ISYNA1,
ITFG1, ITGA2, ITGB1, ITGB3BP, ITPKC, ITPR3, ITPRID2, ITSN1, IVNS1ABP, IZUMO4, JAK2, JPH1, JPT1, JUNB, JUND, KANK2, KAT6A, KATNAL1, KATNB1, KATNBL1, KCNA4, KCNB1, KCNK5, KCNK6, KCNMA1,
KCNS3, KCTD19, KCTD20, KCTD21, KCTD9, KDELR3, KDM2A, KDM5B, KDM7A, KDSR, KHDRBS1, KHNYN, KIAA1143, KIAA1328, KICS2, KIF11, KIF15, KIF16B, KIF1B, KIF26B, KIF2A, KIF3B, KLC1, KLF10, KLF16,
KLF3, KLF4, KLF5, KLHDC3, KLHL11, KLHL2, KLHL20, KLHL21, KLHL22, KLHL34, KLRG2, KMT2A, KNDC1, KNTC1, KPNA1, KRABD3, KRAS, KRCC1, KRIT1, KRT18, KRTCAP2, L1TD1, L2HGDH, LAMA1, LAMB2,
LAMTOR2, LARGE2, LARP1B, LARP6, LARS2, LDB1, LDLRAP1, LEMD2, LEPROTL1, LETMD1, LFNG, LGALS3, LGALS8, LGALSL, LGI4, LHB, LHFPL5, LHX5, LIG1, LIMK1, LIN52, LIN7B, LLGL1, LMAN1, LMAN2,
LMBR1, LMF1, LMNB1, LMTK2, LMX1B, LNPEP, LNPK, LNX2, LONP2, LPCAT1, LPGAT1, LRFN4, LRP10, LRP11, LRP6, LRPPRC, LRRC1, LRRC20, LRRC42, LRRC57, LRRC61, LRRC8A, LRRC8D, LRRFIP1, LRRFIP2,
LRRN4CL, LRSAM1, LSM1, LSM12, LSM3, LSM4, LTBP2, LTO1, LUC7L2, LUZP1, LY6E, LY6H, LYAR, LYPLA2, LZIC, MACO1, MACROD2, MAD1L1, MAD2L1BP, MAD2L2, MAFK, MAGI1, MAN1C1, MAN2C1, MANEAL,
MAP1LC3B, MAP2K3, MAP3K4, MAP3K6, MAP4K2, MAP4K3, MAP4K4, MAPK1IP1L, MAPK7, MAPK9, MARS1, MARS2, MAST1, MASTL, MATCAP1, MAU2, MAZ, MBD6, MBOAT7, MBTD1, MBTPS1, MCEE, MCMBP, MCOLN1, MCUR1,
MDH2, MDP1, ME2, MEAF6, MECR, MED20, MED21, MED26, MED4, MED9, MEF2A, MEF2D, MEGF11, MESD, METRNL, METTL16, METTL23, METTL6, METTL8, MFAP3, MFAP3L, MFGE8, MFN2, MFSD2B, MGARP,
MGAT4B, MGLL, MGME1, MGMT, MICAL1, MICU1, MICU2, MID1IP1, MIDN, MIEN1, MIER2, MIF, MIF4GD, MINDY1, MIS18BP1, MISO1, MKLN1, MLF2, MLLT11, MLLT6, MMAA, MMP17, MMS19, MND1, MNMIP1,
MNT, MOB1B, MOBP, MON2, MORC1, MORC3, MORN1, MOV10, MPC1, MPC2, MPHOSPH10, MPHOSPH6, MPND, MREG, MRM2, MRM3, MRNIP, MRPL1, MRPL12, MRPL15, MRPL16, MRPL17, MRPL18, MRPL40, MRPL47,
MRPL50, MRPL51, MRPL57, MRPS15, MRPS17, MRPS18B, MRPS2, MRPS33, MRPS7, MS4A13, MSH2, MSH5, MSH6, MSI1, MSI2, MSMO1, MTA2, MTDH, MTERF3, MTFR1, MTG2, MTHFD1, MTHFR, MTMR10, MTMR12,
MTMR14, MTMR4, MTRF1L, MTSS1, MTX1, MVB12A, MXD3, MXD4, MYB, MYBBP1A, MYBL1, MYBL2, MYCBP, MYH9, MYNN, MYO9B, MZT1, MZT2A, NAA30, NABP1, NACC1, NAE1, NAGS, NANOG, NAPB,
NARF, NAXD, NAXE, NBL1, NCAPD2, NCAPG2, NCAPH, NCAPH2, NCBP2, NCBP3, NCOA3, NCOA5, NDEL1, NDRG1, NDRG2, NDUFA7, NDUFAF4, NDUFAF5, NDUFB5, NDUFS1, NDUFS7, NECTIN2, NECTIN3, NEIL2, NEIL3,
NEK11, NEK2, NEK7, NELFB, NEMP2, NES, NEURL1, NEURL1B, NFAT5, NFATC3, NFE2L2, NFRKB, NFYB, NFYC, NGFR, NIBAN3, NID2, NINJ1, NIP7, NIPA2, NIPSNAP2, NIT1, NKAIN2, NKAPL, NME2,
NMNAT1, NMT2, NOD2, NOL9, NOMO1, NOP16, NOP2, NOTCH1, NOTCH2, NOTCH4, NOVA2, NPM3, NPPB, NQO2, NR2F6, NR4A1, NRAS, NRTN, NSA2, NSD2, NSMCE2, NSUN2, NT5C2, NT5DC1, NT5DC3,
NTAN1, NTAQ1, NTMT1, NTNG2, NUAK1, NUAK2, NUF2, NUP107, NUP133, NUP160, NUP188, NUP50, NUP62, NUTF2, NVL, NXF1, NXPH4, NXT1, OAZ2, OGDHL, OLA1, OLFM1, OPA3, OPLAH, OPN3,
OPTN, ORAI1, ORAI3, ORC6, OSBPL1A, OSER1, OSR2, OSTM1, OTUD4, OXCT1, P2RY2, P4HA2, P4HTM, PA2G4, PABPC1, PABPC4, PABPN1, PACS1, PACS2, PAFAH1B3, PAICS, PAK1IP1, PAQR8, PARD3, PARD6A,
PARD6B, PARK7, PARP1, PARP2, PARP6, PATZ1, PAWR, PCBP1, PCF11, PCGF3, PCMTD1, PCNA, PCNP, PCSK4, PDCD10, PDCD5, PDCD6, PDE11A, PDE4A, PDE8A, PDIK1L, PDK1, PDK3, PDLIM1, PDLIM5,
PDP2, PDRG1, PDSS1, PDSS2, PDXDC1, PDZD11, PELP1, PER2, PFDN2, PGBD5, PGM1, PGM2L1, PGPEP1, PHAX, PHETA1, PHF1, PHF23, PHF5A, PHKB, PHLDA3, PHOSPHO1, PHYH, PHYKPL, PICK1, PIDD1,
PIF1, PIGP, PIGZ, PIK3CB, PIK3R1, PIM1, PIMREG, PINX1, PIP4K2A, PIP4K2B, PIP4P1, PIP4P2, PIPOX, PITHD1, PITPNB, PJA2, PKM, PKN2, PKN3, PKP2, PLAG1, PLD2, PLD3, PLEC, PLEKHA2,
PLEKHF2, PLEKHG2, PLEKHG3, PLEKHG4, PLEKHG5, PLEKHH3, PLIN3, PLOD1, PLPP2, PLSCR3, PLXNB1, PMAIP1, PMVK, PNPLA3, PNPLA8, POFUT2, POLA2, POLB, POLDIP3, POLE, POLG2, POLR1D, POLR1E, POLR1G, POLR2A,
POLR2D, POLR2E, POLR2I, POLR3B, POLR3D, POLR3F, POLR3G, POLR3H, POMGNT1, POMK, POMP, POP7, POR, POU2F1, POU2F2, POU5F1, PPARA, PPFIA3, PPFIBP1, PPIA, PPIB, PPIF, PPIH, PPIL1, PPL,
PPM1A, PPM1B, PPM1G, PPM1J, PPP1CA, PPP1CB, PPP1CC, PPP1R10, PPP1R11, PPP1R12A, PPP1R14A, PPP1R14B, PPP1R15B, PPP1R16A, PPP1R26, PPP1R35, PPP1R7, PPP2CA, PPP2CB, PPP2R5B, PRADC1, PRAF2, PRCP, PRDM14, PRDM2,
PRDM4, PRDX1, PRDX3, PRELID2, PRKAA1, PRKAB1, PRKAB2, PRKACA, PRKAG1, PRKAR1A, PRKCI, PRMT7, PRODH, PROKR2, PROSER2, PRPF3, PRR11, PRR15, PRR19, PRRC1, PRUNE1, PSAP, PSD4, PSEN1, PSIP1,
PSMD14, PSMD2, PSME4, PTCH2, PTGFR, PTK2B, PTMA, PTMS, PTOV1, PTP4A1, PTPN21, PTPN6, PTPRA, PTPRJ, PTPRN2, PUS7, PWP1, PWWP2B, PXMP2, PYCARD, PYGL, PYGO2, PYM1, QRICH1, R3HCC1L,
RAB12, RAB1A, RAB23, RAB24, RAB35, RAB3D, RAB42, RAB43, RAB5A, RAB5C, RAB8B, RABIF, RABL6, RAC1, RACK1, RAD54L, RAD9A, RADIL, RALBP1, RAMAC, RAN, RANBP17, RANBP2, RANGAP1, RAP2A,
RAP2B, RAPGEF1, RAPGEF6, RARG, RASA2, RASGRP1, RASGRP2, RASL12, RASSF1, RASSF3, RASSF5, RASSF7, RAVER2, RB1, RBBP8, RBFA, RBFOX2, RBM22, RBM34, RBM38, RBM4B, RBMX, RBPJ, RBPMS, RBPMS2,
RC3H1, RCAN1, RCBTB1, RCN1, RDM1, RDX, REEP1, REEP6, RELL1, REPIN1, RER1, RETSAT, REV1, REV3L, RFC1, RFC4, RFNG, RFX1, RFX3, RGL2, RGMA, RHEB, RHOG, RIC8A, RIC8B,
RIF1, RIOK1, RIOK2, RIOX2, RIPK1, RIPK3, RIPPLY1, RITA1, RLIM, RMC1, RMND5A, RNASE4, RNASEH2B, RNF11, RNF13, RNF130, RNF14, RNF149, RNF166, RNF167, RNF170, RNF185, RNF19A, RNF2, RNF216,
RNF44, RNF7, RNMT, RO60, ROCK1, ROCK2, ROR2, RPA1, RPL12, RPL21, RPL22, RPL22L1, RPL23, RPL37, RPL41, RPL5, RPL8, RPP25, RPS11, RPS15, RPS15A, RPS19, RPS2, RPS25, RPS28,
RPS3A, RPS5, RPS6KA1, RPS6KA2, RPS6KA3, RPS6KA5, RPS8, RPSA, RPTOR, RRAGA, RREB1, RRN3, RSBN1L, RSRC2, RTEL1, RTF2, RTL6, RTN4, RTN4R, RUMY1, RWDD1, RXRA, RXYLT1, RYBP, S100PBP,
S1PR3, SACM1L, SAMTOR, SAP18, SAR1A, SARS1, SBDS, SBF1, SC5D, SCAF11, SCAF4, SCCPDH, SCFD1, SCO1, SCRIB, SCUBE3, SDAD1, SDC3, SDC4, SDCBP, SDCCAG8, SDF4, SDR39U1, SDR9C7, SEC11A,
SEC13, SEC14L1, SEC61A1, SEH1L, SEL1L3, SELENOH, SELENOI, SELENOO, SELENOV, SEMA4B, SEMA6A, SENP3, SENP5, SENP8, SERAC1, SERF1A, SERINC1, SERINC3, SERPINB5, SERPINB6, SERPINI1, SERTAD1, SERTAD2, SESTD1, SET,
SETD6, SF3A1, SF3B1, SF3B6, SFRP1, SFT2D2, SGCB, SGO1, SGO2, SGPL1, SGTB, SH2B1, SH2B2, SH2B3, SH3GL1, SH3GLB1, SHCBP1L, SHOC2, SHQ1, SIN3B, SINHCAF, SIRT1, SIVA1, SKA2, SKAP2,
SKIC8, SKP2, SLBP, SLC12A4, SLC12A7, SLC12A8, SLC12A9, SLC13A2, SLC16A1, SLC16A9, SLC17A5, SLC1A1, SLC1A5, SLC22A4, SLC22A5, SLC25A1, SLC25A13, SLC25A16, SLC25A22, SLC25A23, SLC25A27, SLC25A35, SLC25A39, SLC25A42, SLC29A3,
SLC30A6, SLC30A9, SLC33A2, SLC35E1, SLC35G1, SLC38A9, SLC39A6, SLC44A3, SLC4A11, SLC4A3, SLC52A1, SLC52A3, SLC5A11, SLC5A6, SLC66A2, SLC66A3, SLC6A7, SLC71A1, SLC71A2, SLC7A6OS, SLC8B1, SLC9B1, SLTM, SLX1B, SLX4IP,
SMAD2, SMAD3, SMAP1, SMAP2, SMARCC1, SMARCD1, SMC2, SMDT1, SMG1, SMG7, SMIM14, SMIM15, SMNDC1, SMOC1, SMOX, SMPD3, SMYD4, SMYD5, SNAI3, SNAP29, SNAPC3, SND1, SNF8, SNIP1, SNN,
SNRNP70, SNRPD3, SNTB2, SNUPN, SNX10, SNX11, SNX14, SNX21, SNX5, SOCS2, SOCS3, SOD1, SON, SORBS3, SORCS2, SORT1, SOS1, SOX12, SOX15, SP4, SPAG7, SPAG9, SPATA1, SPATA20, SPATA22,
SPATA24, SPATA2L, SPATA6, SPC25, SPHK1, SPIN1, SPINT1, SPIRE2, SPMAP1, SPMAP2L, SPPL2B, SPRY1, SPRY4, SPRYD3, SPRYD7, SPSB1, SPTAN1, SPTBN1, SQLE, SRD5A3, SRGAP1, SRP19, SRPK1, SRR, SRRM1,
SRRM4, SRSF3, SRSF5, SRSF7, SSB, SSNA1, SSR1, ST13, ST14, STAG1, STARD3NL, STARD4, STARD6, STAT2, STAT6, STEAP1, STIP1, STK11IP, STK24, STK32A, STK35, STK38, STK39, STK40, STKLD1,
STN1, STPG2, STRA8, STRADA, STRADB, STRN, STX12, STX16, STX2, STX4, STXBP2, STXBP3, STYXL1, SUGP1, SUGP2, SULF2, SUMF2, SUMO2, SUN1, SUN2, SUPT3H, SUPT6H, SUSD6, SUZ12, SWT1,
SYNCRIP, SYNGR1, SYNRG, SYT1, SYT7, SZRD1, TAB3, TACC1, TACO1, TADA3, TAF10, TAF5L, TAL2, TAMALIN, TAPBP, TAS1R1, TATDN2, TBC1D10C, TBC1D13, TBC1D15, TBC1D17, TBC1D24, TBC1D31, TBC1D9B, TBCD,
TBK1, TBL1XR1, TBP, TBX20, TCAIM, TCEA1, TCEA3, TCEANC, TCF19, TCF3, TCF4, TCFL5, TCL1A, TCP1, TCP11, TDRD1, TDRD3, TDRP, TEDC1, TEF, TEKTIP1, TENT2, TENT4A, TEP1, TERT,
TEX10, TEX264, TFCP2L1, TFDP2, TFR2, TFRC, TGIF1, TGIF2, THAP12, THAP3, THAP7, THBD, THBS3, THOC1, THOC6, THRAP3, THUMPD1, TIGAR, TIGD5, TIMM21, TIPARP, TIPE1, TIPRL, TKT, TLE4,
TLE5, TLE6, TMBIM6, TMC6, TMCO6, TMED3, TMED6, TMEM106C, TMEM120A, TMEM123, TMEM125, TMEM126B, TMEM127, TMEM131, TMEM132E, TMEM134, TMEM135, TMEM141, TMEM150A, TMEM167B, TMEM171, TMEM177, TMEM179, TMEM192, TMEM209,
TMEM219, TMEM234, TMEM245, TMEM25, TMEM256, TMEM33, TMEM41B, TMEM43, TMEM53, TMEM54, TMEM63C, TMEM64, TMEM65, TMEM74, TMEM94, TMIE, TMOD3, TMPO, TMSB10, TMSB4X, TNFAIP1, TNFRSF12A, TNFRSF13C, TOB1, TOB2,
TOE1, TOMM40, TOMM7, TOMM70, TOP3A, TOR2A, TPGS2, TPK1, TPPP, TPPP3, TPRA1, TPRKB, TPST2, TPT1, TRA2A, TRA2B, TRADD, TRAF6, TRAM1L1, TRAPPC1, TRAPPC10, TRAPPC2L, TRAPPC5, TRAPPC8, TRIM13,
TRIM15, TRIM25, TRIM26, TRIM27, TRIM28, TRIM3, TRIM35, TRIM41, TRIM46, TRIM56, TRIM59, TRIM7, TRIM71, TRIP12, TRIP13, TRIP4, TRMO, TRMT1L, TRPM7, TRRAP, TSC22D1, TSC22D4, TSEN34, TSPAN1, TSPAN14,
TSPAN15, TSPAN17, TSPO, TSSK6, TST, TTC13, TTC14, TTC33, TTC39C, TTC4, TTC9B, TTC9C, TTF2, TTLL1, TTLL3, TTLL8, TUBA1B, TUBA1C, TUBB2A, TUBE1, TUBGCP2, TUSC1, TUT7, TWSG1, TXNDC11,
TXNDC17, TXNDC9, TXNIP, TXNL4A, TXNRD1, TYW1, TYW5, U2AF1, U2SURP, UACA, UAP1, UBAC2, UBASH3B, UBE2D1, UBE2D3, UBE2G1, UBE2G2, UBE2N, UBE2O, UBE2R2, UBE2Z, UBE3B, UBE4A, UBE4B, UBQLN4,
UBR3, UBTD1, UBXN1, UCHL5, UCP2, UGDH, UHRF1, UHRF2, ULK2, UNC119, UNC13A, UNC13D, UNC45A, UNC50, UNC5A, UPF1, UQCRH, USB1, USE1, USF2, USP10, USP12, USP13, USP15, USP22,
USP27X, USP30, USP32, USP42, USP43, USPL1, UTP15, UTP18, UTP25, UTP3, UTRN, UVRAG, UVSSA, UXS1, VAC14, VAMP3, VAMP4, VAPA, VAT1L, VCF1, VCPIP1, VDAC3, VGF, VMAC, VMP1,
VPS11, VPS26A, VPS26C, VPS35L, VPS37A, VPS37C, VPS4A, VWA1, VWA2, WARS2, WASF2, WASHC5, WBP1L, WBP2, WDFY2, WDR20, WDR36, WDR4, WDR48, WDR53, WDR55, WDR83, WDR91, WEE1, WHR1,
WIPF2, WIZ, WNT6, WNT7B, WNT8A, WTAP, WWC1, WWC2, WWOX, XBP1, XPNPEP3, XPO1, XPO5, XPO6, XRCC3, XRN1, YARS1, YEATS4, YES1, YKT6, YME1L1, YPEL1, YTHDC1, YWHAB, YWHAG,
YWHAQ, YWHAZ, ZBTB37, ZBTB44, ZBTB5, ZBTB6, ZBTB7A, ZC2HC1A, ZC2HC1C, ZC3H12A, ZC3H14, ZC3H15, ZCCHC7, ZDHHC12, ZDHHC18, ZDHHC23, ZDHHC24, ZDHHC3, ZFAND2A, ZFAND2B, ZFAND3, ZFAT, ZFHX2, ZFP28, ZFP3,
ZFP41, ZFP42, ZFP64, ZFPM1, ZFYVE1, ZHX1, ZIC5, ZKSCAN3, ZMYM1, ZMYM6, ZMYND12, ZNF106, ZNF12, ZNF142, ZNF189, ZNF251, ZNF296, ZNF335, ZNF346, ZNF367, ZNF384, ZNF397, ZNF408, ZNF438, ZNF471,
ZNF524, ZNF536, ZNF566, ZNF593, ZNF622, ZNF646, ZNF655, ZNF664, ZNF672, ZNF687, ZNF688, ZNF707, ZNF76, ZNF768, ZNF777, ZNF784, ZNF800, ZNF865, ZNG1A, ZNHIT2, ZNRF1, ZNRF2, ZRANB2, ZSCAN10, ZXDC,
ZYG11B

Study: PMID:18555785
